# granulocyte colony-stimulating factor binding

Organism: Rattus norvegicus
Source: Gene Ontology annotations
Aspect: molecular function
Evidence codes: IEA electronic annotation; ISO sequence orthology

Binding to granulocyte colony-stimulating factor, G-CSF.

Genes annotated directly (2):
- Csf2ra (colony stimulating factor 2 receptor subunit alpha): enables, ISO
- Csf3r (colony stimulating factor 3 receptor): enables, IEA; ISO

Identifier: GO:0051916
Synonyms: G-CSF binding; granulocyte colony stimulating factor binding
Parent terms: is a cytokine binding
